# Branched chain alpha-keto acid dehydrogenase complex subunits (BCKD)

Organism: Homo sapiens
Source: HGNC gene groups

Leucine, isoleucine, and valine are collectively known as branched chain amino acids (BCAAs). Muscular proteins are dominantly built with BCAAs, which make up 20% to 25% of all amino acids in dietary proteins and play primary roles in muscular function. BCAT aminotransferases transfer the amino group of BCAAs to 2-ketoglutarate, which results in corresponding branched chain 2-keto acids (BCKAs) and glutamate. BCKDH performs an oxidative decarboxylation of BCKAs, which produces their coenzyme A-conjugates and NADH. References: PMID:39795113, PMID:2649080, PMID:17314104, PMID:9739167.

Members (6):
- DBT (dihydrolipoamide branched chain transacylase E2)
- PPM1K (protein phosphatase, Mg2+/Mn2+ dependent 1K)
- BCKDK (branched chain keto acid dehydrogenase kinase)
- BCKDHB (branched chain keto acid dehydrogenase E1 subunit beta)
- BCKDHA (branched chain keto acid dehydrogenase E1 subunit alpha)
- DLD (dihydrolipoamide dehydrogenase)

Identifier: HGNC group 3649
Parent terms: subgroup of Alpha-keto acid dehydrogenase complexes
